Organism: Homo sapiens
Source: miEAA, NPInter mature

microRNAs (9):
- hsa-miR-483-3p
- hsa-miR-1251-5p
- hsa-miR-3183
- hsa-miR-1915-3p
- hsa-miR-4290
- hsa-miR-4253
- hsa-miR-629-3p
- hsa-miR-188-3p
- hsa-miR-136-3p

microRNA set: ZNF768
